piwil1
Homo sapiens, Harmonizome dataset GeneRIF Biological Term Annotations

piwi-like RNA-mediated gene silencing 1. This gene encodes a member of the PIWI subfamily of Argonaute proteins, evolutionarily conserved proteins containing both PAZ and Piwi motifs that play important roles in stem cell self-renewal, RNA silencing, and translational regulation in diverse organisms. The encoded protein may play a role as an intrinsic regulator of the self-renewal capacity of germline and hematopoietic stem cells. Alternatively spliced transcript variants encoding different isoforms have been found for this gene. [provided by RefSeq, Jul 2010] (NCBI Entrez Gene Database, 9271)

Set type: biological term
Association: gene-biological term associations from literature-supported statements describing functions of genes
Measurement: association by literature curation

Genes (5):
- TBX2 (T-box transcription factor 2)
- PIWIL1 (piwi like RNA-mediated gene silencing 1)
- IGFBP5 (insulin like growth factor binding protein 5)
- PSCA (prostate stem cell antigen)
- RASSF1 (Ras association domain family member 1)
